Organism: Caenorhabditis elegans
Source: TFLink, small- and large-scale evidence

Targets (115):
far-2 set-16 vha-7 plpp-1.1 gly-20 cest-27 ech-5 pab-1 fbxb-97 sup-37 jmjd-2 phy-4 zfh-2 unc-16 col-167 srj-9 cey-4 gsp-4 mrg-1 vps-50 skr-18 rpn-5 ptr-16 mdmh-35 rmh-1
set-30 sdz-30 guk-1 nep-17 eri-6 pqe-1 fbxb-106 cec-8 dgk-4 fbxa-220 rpi-2 ada-2 atfs-1 adbp-1 ndx-2 rbm-3.2 unc-89 btb-10 otpl-1 pab-2 sec-61.B fpn-1.2 pbs-1 vps-8 parg-1
cey-3 eat-6 grld-1 gst-38 nprt-1 bath-44 gst-34 epn-1 clec-166 rpl-30 grk-1 cox-6C zmp-2 hsp-3 fbxa-99 srh-18 ces-2 atn-1 polh-1 asp-12 mrps-17 sydn-1 slc-17.6 gst-43 tag-294
prx-13 oac-25 str-13 msp-3 far-1 rars-2 pygl-1 vab-3 spr-5 vps-16 mnat-1 trap-3 mgat2 col-17 srj-37 srw-82 thn-2 cJTB-like gst-7 mrpl-38 str-33 serp-1.1 miz-1 nlp-34 hhat-1
asp-5 efsc-1 nrde-3 jtr-1 cul-3 epg-9 nlp-31 bet-2 cyn-13 gst-27 hif-1 mcm-2 sqt-3 ttr-56 col-174

Transcription factor: cec-3 (Chromo domain-containing protein cec-3)
